# lactate transport

Organism: Arabidopsis thaliana
Source: Gene Ontology annotations
Aspect: biological process
Evidence codes: IDA direct assay

The directed movement of lactate into, out of or within a cell, or between cells, by means of some agent such as a transporter or pore. Lactate is 2-hydroxypropanoate, CH3-CHOH-COOH; L(+)-lactate is formed by anaerobic glycolysis in animal tissues, and DL-lactate is found in sour milk, molasses and certain fruit juices.

Genes annotated directly (1):
- NIP2;1 (NOD26-like intrinsic protein 2;1): acts upstream of or within, IDA PMID:17584741

Identifier: GO:0015727
Parent terms: is a monocarboxylic acid transport; is a organic hydroxy compound transport
Child terms with annotated genes: lactate transmembrane transport (1)
